# MDAMB415

Organism: Homo sapiens
Source: Harmonizome dataset CCLE Cell Line Gene Expression Profiles
Set type: cell line
Association: gene-cell line associations by differential expression of gene across cell lines
Measurement: gene expression by microarray

disease: adenocarcinoma (mammary gland primary) (Cell Line Ontology, CLO_0007637)

High expression (460):
PLEKHS1, ADGRV1, MEPE, CHAD, HPGD, LRRK2, LRRC31, CYP4B1, FYB2, TPCN2, BCAS1, SLC22A5, SCGB2A2, KDM2A, KIF16B, CD14, ENPP5, SH3BGRL, ZNF587B, OLFML3, MRPL21, BPIFB1, SLC22A4, CXCL14, ANO7,
BBIP1, CACUL1, SRARP, CPT1A, KCNE2, GSTM3, CAPZB, KLF8, SCGB1D2, CLEC3A, CLIC6, IGHMBP2, CST4, BPIFB6, PDE8B, LIPF, FHIP1B, TSPAN15, HMGCS2, ANO1, MAST4, PGCKA1, LYSMD3, VAMP7, TSC2,
SUCO, ALOX15B, KIAA0319, ARFIP2, LMOD3, PCP4L1, NAALADL2, SCGB2A1, SCGB1D1, CST9L, HPX, KRT86, ELAPOR1, PDCD4, HSD17B4, TRIM3, CYP2J2, CDYL2, NAA60, KIAA1217, CNOT12, PDXDC1, UGT2B4, ACOT6, CCDC190,
SPAG17, ZNF552, SLC5A11, PMM2, C11orf24, OTOR, PLBD1, BPIFB2, PPP2R2B, RHOD, CRYM, ACOT4, RAP1GAP, PITX1, SSH3, CAPN6, RARS2, DEFB132, SLC9A1, SGSM2, HARS2, MPP7, TMED9, TGFB3, CACNB3,
TMC4, APOD, TP53INP2, APBB3, SCIN, SLC17A4, PLA2G2A, PACSIN2, PPT1, MMEL1, MDGA2, INE1, DCD, ADCY6, ATP6V1B1, VEZT, BLTP3B, CLTB, PRRC1, STIM1, GOLM1, XBP1, ENPP1, ANKHD1, RNF144B,
HOXC13, HEATR4, GCA, ASAP3, ARHGAP26, MS4A15, CST3, TRH, CWH43, FGF4, SYT7, KIAA1671, SLC2A10, CPB1, ARFGEF3, NPNT, ITIH6, SLC6A14, CASP7, SUSD2, CDC73, GRPR, CTTN, PI4KA, WNT4,
CA5B, ANKRD22, ATP13A4, GOLGB1, ASCC2, PTPRU, PRODH, XIST, SELENOP, SPDEF, SLC35A4, WNK4, C16orf54, TPD52L1, CST9, DUSP8, TMEM272, SRF, COL21A1, P4HA2, PLA2G10, IGFBP5, ACADSB, CST2, TENT5B,
OVGP1, SYCE1, GALNT6, GLRX, EPS8L1, CPEB4, CSAD, CDH10, SREK1, MIA3, SOSTDC1, MUC1, CRISP3, CYP4Z2P, MAP3K8, TMEM106A, MFAP3L, TMEM167A, DCAF10, CDSN, DAPK1-IT1, SYT6, VSIG4, WDR11, GM2A,
DMXL1, EDN2, WDR26, AZGP1, PDK3, ETFDH, SMCO3, TMEM86A, VPS37B, ZP2, PLCH1, LINC02381, GARIN1A, ABLIM1, MAGED2, CHRM1, FMOD, TMPRSS3, EGF, PLA2G3, PCDHAC1, CHMP2A, ARL9, CXXC1P1, ULK1,
AR, UBALD1, SUOX, ADD3, KLC4, SGSM3, OAT, SFTPA2, MON2, MOAP1, BPIFA4P, FBXL17, UQCRC2, ADAMTSL3, PHKG2, RABEP1, SLC39A11, HSCB, BLVRB, VPS13D, ATP13A5, USP54, YIPF1, BPIFA2, FOXI1,
LOC100499194, SLC16A2, ZG16B, GHR, PPFIA1, LINC00113, KATNIP, TSIX, NME9, TMEM164, LRP2, ERICH6, PICK1, BRINP3, NXPH1, UBR2, DOP1A, SEZ6L2, IBTK, FREM2, LTO1, CYP21A2, C1orf115, ZFAND3, ELL2,
ANKRD30B, MYO6, SEC62, CTSD, UPK3A, EGLN3, SPARC, TRAPPC13, AICDA, R3HDM2, ARL1, CIMAP3, NOD2, ZNF662, EPB41L4A, MIR29C, KIF3B, PKHD1, LINC00307, TMEM116, CRELD2, TNPO1, HSPA2, APOBEC3A, ADGRB2,
SRRM2, STK38L, C5AR2, SFTPD, TH, RAET1E, FUT6, CRY2, DTWD2, KRT2, FGFR2, LOC284788, ADIRF, OR8G1, MPP3, CBX6, PADI2, KBTBD4, UGT2B15, ANKRD30A, DOK7, PIGT, DIRC3, MAP7, SHANK2,
MALAT1, GNAT3, SRRM5, MATN2, ROGDI, CFB, SRGAP3-AS2, LRP11, BCO1, FAM174A, ATP6AP2, HIGD1A, P2RX4, PLA2G5, VMO1, TDP2, KIF12, CNKSR1, TACC2, CCNG2, CRISP1, GLYAT, LIMK2, ENTREP1, ABCC11,
AKR7A3, ZNF468, DDR1, EEF1AKMT2, LOC339166, CYB5R2, SACK1E, GLYATL1, ARHGEF26-AS1, FAM221B, NAV2-AS4, CCDC125, APOC1P1, CDK5RAP3, CLCA2, DUSP13B, LOC339298, GSTM5, VTCN1, PCDH1, MAN2B2, SLAIN2, OS9, ACACB, TLX1,
NIPAL3, PDLIM4, HABP2, MUCL1, FXYD3, SNRK, PALD1, GLRX2, ACSS3, ALG12, TFAP2B, GLDN, PPP1R10, RETREG3, ADCY4, KCNK5, LINC02860, TRIM62, COL9A1, TRPS1, DOCK8-AS1, PPFIBP2, SGPL1, IFT140, TTC9,
TRIM39, MRPS10, PIP, SLC38A11, CYP4Z1, RNASE4, ATP2C2, RTL5, C6orf89, ALDH3B2, DHRS1, BNIPL, SMPDL3A, RAB5B, SLC25A35, ACE, HPN, SGMS1, GASK1A, NAPA, CD164, ZNF446, PDE4D, SYNJ2BP, ZMAT2,
IYD, TOM1, SLC44A4, SLURP1, FAM47A, CACNG4, TBC1D9B, C2orf81, NANS, PDHA2, CD36, FFAR2, SRP14, PLAAT4, TMCO2, TMED7, FMO9P, TOX3, CYP4F8, ATOSA, AKR1C4, NQO1, FAM81B, ZNF213, TOGARAM1,
RTN4RL1, TSPAN13, FMR1NB, KRT38, SEC23IP, YTHDC2, NNAT, SPSB3, ECHS1, SPINK13

Low expression (321):
LRRC8D NUDCD1 TMEM245 NUDT6 RPL30 NTMT1 NDUFAF3 KDM2B RUVBL1 CCDC51 CGGBP1 INPP5E RNF2 SUPT3H EMG1 EXOSC7 NAB1 ELP6 IMPDH2 RPS3 TBC1D5 DARS1 ATG4C DHPS TTC9C
COPG2 CCDC82 POLR2E CSNK2A2 TIMM29 NCKIPSD TRAIP SPCS1 PPP3R1 SLC35B4 CHRNA5 NSUN3 E2F5 TCEANC2 SLC25A26 ANKRD46 JRKL CHL1 MRPL15 GPN1 EIF3G RIDA SACS RPL37A SNAPC1
C3orf38 OSGIN2 UBA52 CDC34 KIAA1586 PSMD6 C16orf95 CNOT9 DHX30 ZNF510 EIPR1 QRICH1 WDR82 CCDC77 IL21 PIGP FAM161A SLC10A4 CBL TUT4 CPSF3 PPP4R2 NCBP1 PIGF HDGFL2
GNL3 ZC3H6 MRPS28 RNF214 ARL13B FAM53A PANK1 RPIA BANP ZDHHC18 TMEM126B TEX10 EIF3E RRP9 FAM216A PRPS2 ZBTB49 MSANTD3 CAMSAP1 MAPK8IP1 ZNF445 GEMIN6 NFIL3 RP9P AIMP2
BBS12 MFHAS1 CLNS1A LRRCC1 TFDP2 LOC441666 SH3KBP1 IFRD2 HIKESHI TWF2 SNHG6 UQCC5 SPA17 CEP57 LOC100289361 HTRA2 GADD45GIP1 TECPR2 PFDN2 CIAO2B CFAP20 ARMC1 DPYSL2 ABHD6 DUS3L
CDC25A ATP6V1H FER BRI3 CLYBL ATP11C ARPC5L ATP1B3 C9orf40 TEX264 TRIM54 CUL1 NRAS PDE7A PTDSS1 AVEN OR7D2 RPL13A SETD2 PM20D2 LOC100505932 PBX3 CBFB KDM5A SEPTIN11
ARIH2 BLMH TRPC6 TIFA SEPTIN7 THAP1 CCDC90B GNB5 TCAIM RP9 APOE LONP1 INPPL1 TRAPPC4 ATL2 TADA3 APEH LPIN2 PPP3CC GLT8D1 POP1 SLC25A32 NIN SF3B6 EIF2B4
MGAT2 GBE1 JADE1 SSNA1 ATP6V1E2 TRMT1L NAA15 ZKSCAN4 MOB1B CAD PKIG TMEM70 CNOT6L HAX1 TMEM115 MALT1 GPANK1 TCF3 USP13 PALS2 LOC100147773 ARMC8 NEIL3 PABPC4 HMBS
NCAPD2 LOC100506014 SPMIP2 INTS8 SNX17 BLOC1S4 MTNAP1 GRPEL1 PIF1 AFG2A STXBP1 PRKD3 TMEM218 SHQ1 ZRANB3 NEIL2 POC1A CCT8 TNPO2 JMJD6 NOC3L FBXO10 ALYREF KIF2A NCK1
MTFMT TXNRD1 CDCA7 WDR89 KLC1 FAM215A C11orf87 USP39 QDPR ARHGEF2 RAB8B ASB6 SDCCAG8 CHCHD4 ROCK1 TMEM33 AKAP4 FAM32A ELAVL1 METTL23 SURF1 TOR1A FNBP1 UBTD1 RAB29
RPS19 CYREN NME6 LMNB2 TMEM68 DCAF6 B4GALT5 PJA1 PDCL CEP68 ARL6IP6 PPP2R1B CEP19 PSPH CIP2A ENTR1 LOC145783 UBXN2A TMEM107 RACGAP1P1 NUP188 QARS RHOA MAP2K4 LIMK1
WTIP RAB6A SLX9 UBE2Q2 DMXL2 NEK4 AGPAT5 PELI1 HMMR KCTD15 CDK9 ERCC6L2-AS1 SMARCC1 ERLIN1 USP35 CCDC88A RPL38 GOLGA7 ALG9 GTF2F1 BUB1 HSPBAP1 LOC400692 TMEM51-AS1 NLE1
ZDHHC4 TAF5 ADH5 RNF126 CENPA HOMER1 SGCB UBAC1 USH2A HEMK1 LYAR CDK8 ORC2 HDDC3 OTUD6B FZD2 THNSL1 CDC37 VIRMA OSGEPL1 PECR
